Disease: carpal tunnel syndrome 1
Species: Rattus norvegicus
Database: Rat Genome Database disease ontology annotations
Description: A carpal tunnel syndrome that has material basis in heterozygous mutation in the TTR gene on chromosome 18q12.1.
Identifier: DOID:0070466
Synonyms: CTS1
Parent terms: is a autosomal dominant disease; is a carpal tunnel syndrome
Evidence codes: ISO sequence orthology

Genes annotated directly (1):
- Ttr (transthyretin): ISO from OMIM; ISO from ClinVar PMID:10211412
